Organism: Candida dubliniensis CD36
Source: Gene Ontology annotations
Aspect: biological process
Evidence codes: IEA electronic annotation

Genes annotated directly: acts upstream of or within, IEA (4):
LRG1, CD36_44990, DBF2, RHO1

Further genes annotated to more specific terms (3):
- ARC18 (Arc18p)
- ARC15 (Arc15p)
- CD36_21070 (uncharacterized protein)

GO term: regulation of actin cytoskeleton organization
Any process that modulates the frequency, rate or extent of the formation, arrangement of constituent parts, or disassembly of cytoskeletal structures comprising actin filaments and their associated proteins.
Identifier: GO:0032956
Synonyms: regulation of actin cytoskeleton organisation
Parent terms: is a regulation of actin filament-based process; is a regulation of cytoskeleton organization
Regulates: regulates actin cytoskeleton organization
Child terms with annotated genes: regulation of actin filament length (3); regulation of actomyosin structure organization (1); regulation of actin filament organization (3)
